GO term: clathrin binding
Species: Canis lupus familiaris
Database: Gene Ontology annotations
Description: Binding to a clathrin heavy or light chain, the main components of the coat of coated vesicles and coated pits, and which also occurs in synaptic vesicles.
Identifier: GO:0030276
Parent terms: is a protein binding
Child terms with annotated genes: clathrin heavy chain binding (7); clathrin light chain binding (7)
Aspect: molecular function
Evidence codes: IBA biological aspect of ancestor; IEA electronic annotation

Genes annotated directly (1):
- CLBA1 (clathrin binding box of aftiphilin containing 1): enables, IEA; IBA

Genes annotated directly: enables, IBA; IEA (5):
CLINT1, ENTHD1, EPN1, GAK, TOM1L1

Genes annotated directly: enables, IEA (32):
- EPN2 (epsin 2)
- HIP1R (huntingtin interacting protein 1 related)
- LOC489080
- SYT3 (synaptotagmin 3)
- NCALD (neurocalcin delta)
- CD2AP (CD2 associated protein)
- SYT2 (synaptotagmin 2)
- HIP1 (huntingtin interacting protein 1)
- TOM1 (target of myb1 membrane trafficking protein)
- SNAP91 (synaptosome associated protein 91)
- A0A8I3N425
- SYT4 (synaptotagmin 4)
- SYT11 (synaptotagmin 11)
- PIK3C2A (phosphatidylinositol-4-phosphate 3-kinase catalytic subunit type 2 alpha)
- DNAJC6 (DnaJ heat shock protein family (Hsp40) member C6)
- LDLRAP1 (low density lipoprotein receptor adaptor protein 1)
- SYT5 (synaptotagmin 5)
- TOM1L2 (target of myb1 like 2 membrane trafficking protein)
- SYT10 (synaptotagmin 10)
- AP1B1 (adaptor related protein complex 1 subunit beta 1)
- SYT13 (synaptotagmin 13)
- CLEC19A (C-type lectin domain containing 19A)
- EPN3 (epsin 3)
- AFTPH (aftiphilin)
- SYT7 (synaptotagmin 7)
- SYT12 (synaptotagmin 12)
- SYT6 (synaptotagmin 6)
- SYT8 (synaptotagmin 8)
- LRRK2 (leucine rich repeat kinase 2)
- PICALM (phosphatidylinositol binding clathrin assembly protein)
- AP2B1 (adaptor related protein complex 2 subunit beta 1)
- SYT1 (synaptotagmin 1)

Further genes annotated to more specific terms (10):
CLTCL1, CLTC, NSG2, CLTA, NSG1, GPR107, CALY, LMBRD1, CLTB, LRP1
